Set: MP_ABNORMAL_VASCULAR_DEVELOPMENT
Species: Mus musculus
Database: MSigDB 2026.2.Mm, Mammalian Phenotype Ontology
Description: aberrant process of vascular formation
Exact source: MP:0000259

Members (546):
1700067K01Rik, 4933434E20Rik, A4gnt, Abi1, Abra, Actn4, Acvrl1, Adam10, Adamts12, Adamts3, Adamts7, Adcy9, Adgra2, Adm, Ager, Aggf1, Agtr2, Ahdc1, Ahr, Aip, Aldh1a2, Alg10, Amot, Angpt1, Angpt2,
Angptl4, Angptl6, Ankmy2, Ankrd17, Ano5, Anxa1, Anxa2, Apela, Aph1a, Arap3, Arhgap18, Arhgap31, Arhgef15, Arhgef4, Arid1a, Arid2, Arid3b, Arnt, Asb2, Ate1, Atf2, Atg16l1, Atp11a, Atp1b1, Atp2a2,
Atp7a, B4galt1, B9d2, Baiap2, Bcas3, Birc6, Bmp10, Bmp4, Bmp5, Bmpr2, Braf, Brd2, C1galt1, Cacna1c, Capn2, Capns1, Cbx6, Ccdc134, Ccdc88a, Ccl2, Ccm2, Ccn1, Ccn2, Ccnf, Cd151,
Cd2bp2, Cd44, Cd47, Cd82, Cdc42ep1, Cdh2, Cdh5, Celf4, Cemip, Cep20, Cert1, Chd7, Chm, Chrd, Chst11, Chtop, Cir1, Clic4, Cmip, Cnnm2, Cog6, Commd9, Coro1c, Crb2, Crebbp,
Creg1, Creld1, Crhr2, Crim1, Cripto, Csk, Csnk1a1, Ctbp2, Ctss, Cubn, Cul7, Cxadr, Cxcl12, Cxcr3, Cxcr4, D930028M14Rik, Dcbld2, Dicer1, Disp1, Dlc1, Dll4, Dmp1, Dnaaf2, Dock1, Dock4,
Dot1l, Dstn, Dusp3, Dyrk1a, Ecscr, Edn1, Ednra, Efnb2, Egfl7, Elk3, Eln, Elp1, Eng, Enpp2, Eogt, Ep300, Epas1, Epha2, Ephb4, Ephx2, Epo, Epor, Erbb2, Erf, Erg,
Esam, Esm1, Ets2, Etv2, Etv6, F11r, F2, F2r, F3, Faf2, Fbln5, Fbxw7, Fes, Fgf2, Fgf8, Fgfrl1, Fhod3, Fkbpl, Fli1, Flna, Flnb, Flnc, Flt1, Flt4, Flvcr1,
Flvcr2, Fn1, Folh1, Fosl1, Foxc1, Foxc2, Foxf1, Foxh1, Foxo1, Furin, Fzd4, Fzd5, G6pdx, Gata1, Gata2, Gata3, Gatad2a, Gbx2, Gcn1, Gipc1, Gli3, Glmn, Gm22317, Gm3867, Gm49984,
Gm5544, Gmeb2, Gna13, Gne, Got2, Gpatch8, Gpc3, Gpr107, Gpr4, Gt(ROSA)26Sor, Gtf2ird1, Gxylt1, H13, H2-Ab1, H2ax, Hacd2, Hand1, Hand2, Has2, Hdac7, Hhex, Hif1a, Hira, Hoxa13, Hpgd,
Hprt1, Hpse, Hsd17b12, Hsd17b7, Hspb7, Hspg2, Hus1, Icam1, Ihh, Il11ra1, Ilk, Ipo9, Isl1, Itga5, Itgav, Itgb3, Itgb4, Itgb8, Jag1, Jcad, Kank4, Kat2a, Kat6a, Kat7, Kctd10,
Kctd5, Kdm8, Kdr, Klf15, Klf5, Klf6, Krit1, Krt1, Ldb1, Lef1, Lefty2, Lemd3, Lepr, Lipt2, Lmo2, Lrp5, Ltbp1, Maml1, Map2k1, Map3k3, Map3k7, Mapk14, Mapk7, Matr3, Mb,
Mdh2, Mecom, Mecr, Med1, Med23, Med24, Mef2c, Meis1, Memo1, Mfge8, Mgat1, Mib1, Mlst8, Mmp13, Mmp14, Mmp2, Mmp25, Mmp9, Morc2a, Morrbid, Mpi, Mrtfb, Mtap, Mtmr9, Mtx1,
Myb, Myc, Mycn, Myct1, Myh11, Myh9, Myl7, Myo10, Myo18b, Myocd, Naxe, Ncf1, Ncoa6, Ncstn, Nf1, Ngfr, Nkapd1, Nkx2-5, Nog, Nos2, Nos3, Nostrin, Notch1, Notch3, Npat,
Npm1, Nr2f2, Nrarp, Nrp1, Nsun2, Ntf3, Numb, Nus1, Nxn, Osr1, Otulin, Ovol2, Pabir1, Palb2, Pam, Parl, Parva, Pax3, Pax9, Paxip1, Pbx1, Pclo, Pcnt, Pcsk5, Pdcd10,
Pdgfra, Pdgfrb, Pdpk1, Pdzk1, Peak1, Pfkm, Pgf, Phgdh, Piezo1, Pigq, Pik3ca, Pip5k1c, Pitx2, Pkn2, Pknox1, Plat, Plaur, Plcg1, Pld1, Plekhg5, Plg, Plpp3, Plxnd1, Pnpla6, Pofut1,
Pofut2, Poglut1, Polb, Ppm1a, Ppp3r1, Prdm1, Prdm6, Prmt7, Pros1, Prrc2b, Prrx1, Psen1, Psph, Ptch1, Ptger4, Ptgs2, Pth, Ptk2, Ptk2b, Ptpn12, Ptprb, Ptprj, Pxn, Qki, Rac2,
Rad23b, Rad9a, Raf1, Rala, Ramp2, Rap1a, Rapgef2, Rasa1, Rasa3, Rasip1, Rb1cc1, Rbpj, Rbpms, Rdh10, Reck, Rev3l, Rgcc, Rhob, Ripk3, Ripply3, Rnf213, Rnf7, Robo4, Romo1, Rora,
Rpgrip1l, Rpl38, Rras, Rspo3, Runx1, Runx2, Rxra, S1pr1, S1pr2, Samd1, Sart1, Sass6, Scd1, Scd4, Scnn1a, Scx, Sdc2, Sdc4, Sema5a, Senp1, Serpine1, Serpinf1, Setd2, Setd5, Sfr1,
Sh3pxd2a, Sharpin, Shc1, Shh, Slc13a4, Slc20a1, Slc25a20, Slc30a9, Slc8a1, Slco2a1, Slfn14, Smad2, Smad5, Smad7, Smarca4, Smg9, Smo, Sox4, Spp1, Sptbn1, Stard13, Stk11, Strap, Supt20, Syna,
T, Tal1, Tbc1d32, Tbx1, Tbx18, Tbx2, Tbx20, Tbx3, Tbx4, Tbx6, Tcf7l2, Tdg, Tek, Terc, Tfam, Tfap2a, Tfap2b, Tgfb1, Tgfb2, Tgfbr1, Tgfbr2, Tgfbr3, Thbs1, Thbs2, Tie1,
Timp3, Tjp1, Tll1, Tlr2, Tlr4, Tmem100, Tmem201, Tmod1, Tmsb4x, Tnni2, Tomm7, Tonsl, Tra2b, Traf6, Trim45, Trp53, Trp53bp2, Tsc2, Ttn, Ubb, Ubp1, Ubr4, Ubr5, Uggt1, Unc5b,
Vash1, Vash2, Vav3, Vcan, Vegfa, Vezf1, Vhl, Vim, Wasf2, Wdr83, Wnk1, Wnt2, Xpnpep1, Yap1, Zfp148, Zfp36l1, Zfp568, Zfpm1, Zmiz1, Zmym2, Zmynd11
